Organism: Homo sapiens
Source: Harmonizome dataset CCLE Cell Line Gene Mutation Profiles
Set type: cell line
Association: gene-cell line associations by mutation of gene in cell line
Measurement: gene mutation by hybrid capture sequencing

Genes (105):
- AAK1 (AP2 associated kinase 1)
- ACACA (acetyl-CoA carboxylase alpha)
- ADAM17 (ADAM metallopeptidase domain 17)
- ADAM22 (ADAM metallopeptidase domain 22)
- ADAM28 (ADAM metallopeptidase domain 28)
- ADGRG4 (adhesion G protein-coupled receptor G4)
- AKAP12 (A-kinase anchoring protein 12)
- AKAP9 (A-kinase anchoring protein 9)
- ARFGEF1 (ARF guanine nucleotide exchange factor 1)
- ARHGEF10 (Rho guanine nucleotide exchange factor 10)
- AURKC (aurora kinase C)
- BAX (BCL2 associated X, apoptosis regulator)
- BCR (BCR activator of RhoGEF and GTPase)
- BMP2K (BMP2 inducible kinase)
- BRD2 (bromodomain containing 2)
- CDK11A (cyclin dependent kinase 11A)
- CEP43 (centrosomal protein 43)
- CERT1 (ceramide transporter 1)
- CLTCL1 (clathrin heavy chain like 1)
- CNTRL (centriolin)
- CREB3L2 (cAMP responsive element binding protein 3 like 2)
- CREBBP (CREB binding lysine acetyltransferase)
- CSPP1 (centrosome and spindle pole associated protein 1)
- CYCS (cytochrome c, somatic)
- DIP2C (DIP2 acetate--CoA ligase C (putative))
- DYRK1A (dual specificity tyrosine phosphorylation regulated kinase 1A)
- ECM1 (extracellular matrix protein 1)
- EGF (epidermal growth factor)
- EML4 (EMAP like 4)
- EP300 (EP300 lysine acetyltransferase)
- EPHA5 (EPH receptor A5)
- EPHA6 (EPH receptor A6)
- EPHB1 (EPH receptor B1)
- ESR2 (estrogen receptor 2)
- ETV1 (ETS variant transcription factor 1)
- FLI1 (Fli-1 proto-oncogene, ETS transcription factor)
- FMN2 (formin 2)
- FN1 (fibronectin 1)
- FOXP1 (forkhead box P1)
- GRIA3 (glutamate ionotropic receptor AMPA type subunit 3)
- GUCY2C (guanylate cyclase 2C)
- HERC2 (HECT and RLD domain containing E3 ubiquitin protein ligase 2)
- HGF (hepatocyte growth factor)
- IL1A (interleukin 1 alpha)
- ILK (integrin linked kinase)
- IRS2 (insulin receptor substrate 2)
- ITPR2 (inositol 1,4,5-trisphosphate receptor type 2)
- KAT6B (lysine acetyltransferase 6B)
- KLK7 (kallikrein related peptidase 7)
- KMT2C (lysine methyltransferase 2C)
- LATS2 (large tumor suppressor kinase 2)
- MAF (MAF bZIP transcription factor)
- MAML3 (mastermind like transcriptional coactivator 3)
- MAP3K14 (mitogen-activated protein kinase kinase kinase 14)
- MAP3K7 (mitogen-activated protein kinase kinase kinase 7)
- MIEN1 (migration and invasion enhancer 1)
- MSH3 (mutS homolog 3)
- MTMR11 (myotubularin related protein 11)
- MTUS2 (microtubule associated scaffold protein 2)
- MYH11 (myosin heavy chain 11)
- MYLK (myosin light chain kinase)
- NCAM1 (neural cell adhesion molecule 1)
- NCOA1 (nuclear receptor coactivator 1)
- NCOA3 (nuclear receptor coactivator 3)
- NFKB1 (nuclear factor kappa B subunit 1)
- NPAP1 (nuclear pore associated protein 1)
- NPR1 (natriuretic peptide receptor 1)
- NR1H2 (nuclear receptor subfamily 1 group H member 2)
- NUMA1 (nuclear mitotic apparatus protein 1)
- PAFAH1B2 (platelet activating factor acetylhydrolase 1b catalytic subunit 2)
- PAX3 (paired box 3)
- PCM1 (pericentriolar material 1)
- PDE4DIP (phosphodiesterase 4D interacting protein)
- PDGFRA (platelet derived growth factor receptor alpha)
- PEAK1 (pseudopodium enriched atypical kinase 1)
- PGR (progesterone receptor)
- PIK3C3 (phosphatidylinositol 3-kinase catalytic subunit type 3)
- PMS1 (PMS1 homolog 1, mismatch repair system component)
- PRKDC (protein kinase, DNA-activated, catalytic subunit)
- PSEN1 (presenilin 1)
- RAPGEF2 (Rap guanine nucleotide exchange factor 2)
- RARA (retinoic acid receptor alpha)
- RASGRF1 (Ras protein specific guanine nucleotide releasing factor 1)
- RECQL4 (RecQ like helicase 4)
- RPGRIP1 (RPGR interacting protein 1)
- SACS (sacsin molecular chaperone)
- SMAD2 (SMAD family member 2)
- SMG1 (SMG1 nonsense mediated mRNA decay associated PI3K related kinase)
- STK31 (serine/threonine kinase 31)
- STK39 (serine/threonine kinase 39)
- SYK (spleen associated tyrosine kinase)
- TEX14 (testis expressed 14, intercellular bridge forming factor)
- TLK1 (tousled like kinase 1)
- TLR3 (toll like receptor 3)
- TNFRSF1B (TNF receptor superfamily member 1B)
- TNFRSF8 (TNF receptor superfamily member 8)
- TNKS2 (tankyrase 2)
- TPR (translocated promoter region, nuclear basket protein)
- TSSK4 (testis specific serine kinase 4)
- TTBK1 (tau tubulin kinase 1)
- TTN (titin)
- VAV1 (vav guanine nucleotide exchange factor 1)
- VEGFC (vascular endothelial growth factor C)
- VHL (von Hippel-Lindau tumor suppressor)
- ZNF608 (zinc finger protein 608)

Set: A704
Human kidney adenocarcinoma cell line, established from a 78 years old male. (BRENDA Tissue and Enzyme Source Ontology, BTO_0004583)
